Organism: Homo sapiens
Source: Harmonizome dataset HMDB Metabolites of Enzymes
Set type: metabolite
Association: protein-metabolite associations by manual literature curation
Measurement: association by literature curation

Genes (12):
CYP2D6 CYP3A4 ABCB1 KCNH2 CYP3A7 CALM1 CYP2E1 CYP2C19 CYP3A5 CYP1A2 DRD2 DRD3

Set: Pimozide
Link: http://www.hmdb.ca/metabolites/HMDB15232
